# sepal

Organism: Homo sapiens
Source: Harmonizome dataset TISSUES Text-mining Tissue Protein Expression Evidence Scores
Set type: tissue
Association: protein-tissue associations from automated text-mining of biomedical literature
Measurement: association by text-mining

One of the modified leaves comprising a calyx. (BRENDA Tissue and Enzyme Source Ontology, BTO_0001547)

Genes (87):
- GUSB (glucuronidase beta)
- FBP1 (fructose-bisphosphatase 1)
- TAP2 (transporter 2, ATP binding cassette subfamily B member)
- CALML3 (calmodulin like 3)
- RSPH1 (radial spoke head component 1)
- SLC25A31 (solute carrier family 25 member 31)
- SERTAD1 (SERTA domain containing 1)
- MTERF1 (mitochondrial transcription termination factor 1)
- ELF2 (E74 like ETS transcription factor 2)
- EXOC7 (exocyst complex component 7)
- DEFA1B (defensin alpha 1B)
- IDI1 (isopentenyl-diphosphate delta isomerase 1)
- DEFA1 (defensin alpha 1)
- MATK (megakaryocyte-associated tyrosine kinase)
- PLAGL2 (PLAG1 like zinc finger 2)
- TRPC4AP (transient receptor potential cation channel subfamily C member 4 associated protein)
- TRIM47 (tripartite motif containing 47)
- AXIN2 (axin 2)
- BEAN1 (brain expressed associated with NEDD4 1)
- UBE2S (ubiquitin conjugating enzyme E2 S)
- CNTN2 (contactin 2)
- HMGA1 (high mobility group AT-hook 1)
- GDF15 (growth differentiation factor 15)
- GPAM (glycerol-3-phosphate acyltransferase, mitochondrial)
- CIRBP (cold inducible RNA binding protein)
- FAU (FAU ubiquitin like and ribosomal protein S30 fusion)
- LCN1 (lipocalin 1)
- CHIA (chitinase acidic)
- NPW (neuropeptide W)
- NBPF8 (NBPF member 8)
- PFN1 (profilin 1)
- LOX (lysyl oxidase)
- MBNL1 (muscleblind like splicing regulator 1)
- HMGB2 (high mobility group box 2)
- ACO1 (aconitase 1)
- DDB1 (damage specific DNA binding protein 1)
- ACSL1 (acyl-CoA synthetase long chain family member 1)
- ME1 (malic enzyme 1)
- MYB (MYB proto-oncogene, transcription factor)
- COASY (Coenzyme A synthase)
- NKX2-5 (NK2 homeobox 5)
- TAPBP (TAP binding protein)
- CGA (glycoprotein hormones, alpha polypeptide)
- PAOX (polyamine oxidase)
- NR0B2 (nuclear receptor subfamily 0 group B member 2)
- NPTXR (neuronal pentraxin receptor)
- USF2 (upstream transcription factor 2, c-fos interacting)
- NBPF10 (NBPF member 10)
- HMGCR (3-hydroxy-3-methylglutaryl-CoA reductase)
- KLHL27 (kelch like family member 27)
- TMEM11 (transmembrane protein 11)
- ERCC2 (ERCC excision repair 2, TFIIH core complex helicase subunit)
- CYCS (cytochrome c, somatic)
- PNPLA2 (patatin like domain 2, triacylglycerol lipase)
- TPI1 (triosephosphate isomerase 1)
- LAX1 (lymphocyte transmembrane adaptor 1)
- PFN4 (profilin family member 4)
- TPM3 (tropomyosin 3)
- ZKSCAN7 (zinc finger with KRAB and SCAN domains 7)
- PTPN11 (protein tyrosine phosphatase non-receptor type 11)
- CPB1 (carboxypeptidase B1)
- PFN2 (profilin 2)
- MNX1 (motor neuron and pancreas homeobox 1)
- PI3 (peptidase inhibitor 3)
- HSD11B1 (hydroxysteroid 11-beta dehydrogenase 1)
- OLR1 (oxidized low density lipoprotein receptor 1)
- CHEK1 (checkpoint kinase 1)
- H4C2 (H4 clustered histone 2)
- H4C1 (H4 clustered histone 1)
- H4C6 (H4 clustered histone 6)
- H4C3 (H4 clustered histone 3)
- H4C5 (H4 clustered histone 5)
- H4C4 (H4 clustered histone 4)
- H4C12 (H4 clustered histone 12)
- H4C11 (H4 clustered histone 11)
- H4C15 (H4 clustered histone 15)
- H4C8 (H4 clustered histone 8)
- H4C9 (H4 clustered histone 9)
- H4C14 (H4 clustered histone 14)
- H4C13 (H4 clustered histone 13)
- H4C16 (H4 histone 16)
- MECOM (MDS1 and EVI1 complex locus)
- KLF10 (KLF transcription factor 10)
- AOC3 (amine oxidase copper containing 3)
- H2AC20 (H2A clustered histone 20)
- H2AC19 (H2A clustered histone 19)
- H2AC18 (H2A clustered histone 18)
